Phenotype: normal protein localization to chromatin during mitotic DNA replication
Species: Schizosaccharomyces pombe
Database: PomBase single-locus phenotype annotations
Description: A cell phenotype observed in the vegetative growth phase of the life cycle in which the localization of a protein to chromatin is normal (i.e. indistinguishable from wild type) during mitotic DNA replication.
Identifier: FYPO:0006033
Synonyms: normal protein localisation to chromatin during mitotic DNA replication; normal protein localization to chromatin during DNA replication during vegetative growth
Parent terms: is a normal protein localization to chromatin during vegetative growth

Genes whose perturbation gives this phenotype (3):
- pcn1 (DNA polymerase delta processivity factor): pcn1-K164R (amino_acid_mutation, Not assayed or wild type, Chromatin immunoprecipitation experiment) PMID:28481910
- pli1 (SUMO E3 ligase Pli1): pli1delta (deletion, Chromatin immunoprecipitation experiment) PMID:28481910
- rhp18 (postreplication repair E3 ubiquitin-protein ligase): rhp18delta (deletion, microscopy) PMID:28481910
